Pictilisib
Homo sapiens, KEA3, KinomeScan library

Content: kinases bound by a drug in KINOMEscan assays

Kinases bound (8):
PIK3CG, PIK3C2G, PIK3C2B, PIK3CD, CLK2, PIK3CA, PIK3CB, PGFRA
